Relations of Saccharomyces cerevisiae SCO2 in curated interaction databases, through Pathway Commons

SCO2 interacts with CCR4 (BioGRID) [PMID 29158339]; COA6 (BioGRID) [PMID 25959673]; COX20 (BioGRID) [PMID 27550809]; SCO1 (BioGRID) [PMID 12125048].